# Familial Idiopathic Pulmonary Fibrosis

Organism: Homo sapiens
Source: DisGeNET, all sources
Class: Disease or Syndrome

Score 0.3 or more (20):
PARN, SFTPC, DSP, ESR1, GPER1, HIF1A, MMP3, PLAU, STAT3, TERC, TERT, WNT5A, FAM13A, ATP11A, RTEL1, STN1, DPP9, SFTPA1, MUC5B, SFTPA2

Score 0.1 to 0.3 (1):
CCL2

Score below 0.1, mostly text-mined (2):
- POSTN (periostin)
- ELMOD2 (ELMO domain containing 2)

UMLS: C4721952
